skeletal muscle hypertrophy
Mus musculus, Gene Ontology annotations

The enlargement or overgrowth of all or part of an organ due to an increase in size (not length) of individual muscle fibers without cell division. In the case of skeletal muscle cells this happens due to the additional synthesis of sarcomeric proteins and assembly of myofibrils.

Identifier: GO:0014734
Parent terms: is a striated muscle hypertrophy; is a skeletal muscle adaptation
Aspect: biological process
Evidence codes: IDA direct assay; ISO sequence orthology

Genes annotated directly (2):
- Ar (androgen receptor): involved in, ISO
- Myoc (myocilin): involved in, IDA PMID:22371502
